GO term: heparan sulfate proteoglycan metabolic process
Species: Macaca mulatta
Database: Gene Ontology annotations
Description: The chemical reactions and pathways involving heparan sulfate proteoglycans, which consist of a core protein linked to a heparan sulfate glycosaminoglycan. The heparan sulfate chain is composed of the repeating disaccharide unit beta-(1,4)-N-acetyl-D-glucosamine-alpha-(1,4)-hexuronic acid, the former being either sulfated or deacetylated on its amino group as well as sulfated on one of its hydroxyl groups, and the latter being a mixture of sulfated and nonsulfated D-glucuronic and L-iduronic acids.
Identifier: GO:0030201
Synonyms: heparan sulfate proteoglycan metabolism; heparan sulphate proteoglycan metabolic process; heparan sulphate proteoglycan metabolism
Parent terms: is a proteoglycan metabolic process
Child terms with annotated genes: heparan sulfate proteoglycan biosynthetic process (24); heparan sulfate proteoglycan catabolic process (11)
Aspect: biological process
Evidence codes: IEA electronic annotation; ISS sequence or structural similarity

Genes annotated directly (2):
- SULF1 (sulfatase 1): involved in, IEA; ISS
- SULF2 (sulfatase 2): involved in, IEA

Further genes annotated to more specific terms (33):
B3GALT6 EXT1 EXT2 EXTL1 EXTL3 GLCE GNS GPC1 GUSBA HPSE HS2ST1 HS3ST1 HS3ST2 HS3ST3A1 HS3ST4 HS3ST5 HS3ST6 HS6ST1 HS6ST2 HS6ST3 IDS IDUA LOC114673061 NAGLU NDST1
NDST2 NDST3 NDST4 POMK SGSH UGDH XYLT1 XYLT2
